positive regulation of axon extension involved in axon guidance
Danio rerio, Gene Ontology annotations

Any process that activates, maintains or increases the frequency, rate or extent of axon extension involved in axon guidance.

Identifier: GO:0048842
Synonyms: up regulation of axon extension involved in axon guidance; up-regulation of axon extension involved in axon guidance; upregulation of axon extension involved in axon guidance
Parent terms: is a positive regulation of axon extension; is a regulation of axon extension involved in axon guidance; is a positive regulation of chemotaxis
Regulates: positively regulates axon extension involved in axon guidance
Aspect: biological process
Evidence codes: IBA biological aspect of ancestor

Genes annotated directly (1):
- dscamb (DS cell adhesion molecule b): involved in, IBA
